PTK6
Homo sapiens, Harmonizome dataset KEA Substrates of Kinases

protein tyrosine kinase 6. The protein encoded by this gene is a cytoplasmic nonreceptor protein kinase which may function as an intracellular signal transducer in epithelial tissues. Overexpression of this gene in mammary epithelial cells leads to sensitization of the cells to epidermal growth factor and results in a partially transformed phenotype. Expression of this gene has been detected at low levels in some breast tumors but not in normal breast tissue. The encoded protein has been shown to undergo autophosphorylation. Alternative splicing results in multiple transcript variants. [provided by RefSeq, Jan 2012] (NCBI Entrez Gene Database, 5753)

Link: http://www.ncbi.nlm.nih.gov/gene/5753
Set type: kinase
Association: substrate-kinase associations from low-throughput or high-throughput phosphoproteomics data
Measurement: association by data aggregation

Genes (11):
AKT1 ARAP1 ARHGAP5 BCAR1 C9orf78 CTNNB1 KHDRBS1 PTK6 PXN STAP2 STAT5B
